Kinase: BCKDK (branched chain keto acid dehydrogenase kinase)
Species: Homo sapiens
Database: KEA3, ARCHS4.coexp library
Content: genes co-expressed with the kinase across public RNA-seq samples

Co-expressed genes (300):
AAMP, ACTB, ADRM1, AKR7A2, AKT1S1, ALDOA, ALG3, ALKBH7, AP2M1, AP2S1, APRT, ARAF, ARF1, ARF5, ARL2, ARL6IP4, ATP5MF, ATP6AP1, ATP6V0C, ATP6V1F, AURKAIP1, BANF1, BCAP31, BSG, BST2,
C1QBP, CAPG, CAPZB, CCDC124, CCDC85B, CDC34, CDC37, CDKN2A, CFL1, CHCHD10, CHCHD2, CHMP1A, CHST13, CISD3, COMT, COPE, CORO1B, COX5A, CPTP, CSNK2B, CTDNEP1, CYB5R3, CYBA, CYC1, DCTPP1,
DCXR, DDT, DDTL, DDX54, DND1, DNLZ, DNPH1, DPP7, DRAP1, DUSP23, DUT, DYNC2I2, ECH1, ECHS1, ECI1, EDF1, EGFL7, EIF3G, EIF4EBP1, EIF5A, EIF6, EXOSC4, FAM234A, FARSA, FASTK,
FKBP1A, FLOT1, FNDC10, FPGS, FTH1, G6PC3, GADD45GIP1, GALK1, GAMT, GAPDH, GET3, GLMP, GNA15, GNB2, GPAA1, GPS1, GPX1, GPX4, GRINA, GRN, GRWD1, GSTO1, GTPBP6, HIGD2A, HM13,
HMG20B, HSF1, HSPBP1, IDH2, IFRD2, IMPDH1, ISOC2, JMJD4, JOSD2, JTB, KEAP1, LAGE3, LAMTOR1, LMAN2, LMF2, LSM4, LTB4R2, LYPLA2, MACROD1, MACROH2A1, MAF1, MAPKAPK3, MBOAT7, MCM5, MCRIP1,
MCRIP2, MDH2, MEA1, MED16, MGAT1, MIF, MLF2, MLST8, MRPL12, MRPL14, MRPL2, MRPL24, MRPL28, MRPL37, MRPL38, MRPS2, MRPS26, MRPS34, MSRB2, MYDGF, MZT2B, NAA10, NAPA, NAPRT, NAXE,
NCLN, NDUFAF3, NDUFB10, NDUFV1, NEK6, NENF, NINJ1, NME4, NR1H2, NSFL1C, NT5C, NUBP2, NUCB1, NUDC, NUDT8, OAZ1, PAQR4, PDLIM7, PFDN2, PFKL, PFN1, PGAM1, PGD, PGLS, PGP,
PHB1, PKMYT1, PLIN3, PLOD1, PNKD, POLD1, POLD2, POLDIP2, POLR2E, POLR2J, POLR2L, POLR3H, PPDPF, PPIA, PPIF, PPP1CA, PPP1R14B, PPP2R1A, PPP4C, PRELID1, PRICKLE4, PRSS57, PSMD8, PSME3, PTGES2,
PTTG1IP, PUF60, RAB11B, RAB1B, RAB34, RAB5C, RAD23A, RALY, RBM42, REEP4, RER1, RHOC, RITA1, RNASEH2A, RNF126, RNH1, RNPS1, RPL22L1, RPL29, RPL37, RPL8, RPS13P2, RPS15, RPS19BP1, RPS5,
RPUSD1, RTL8A, RTL8C, RUVBL2, SAMD11, SCAND1, SCO2, SCYL1, SDF4, SF3B4, SGTA, SHARPIN, SHKBP1, SIL1, SLC16A3, SLC25A1, SLC25A10, SLC25A11, SLC25A6, SLC35B2, SLC39A1, SLC39A3, SLC39A4, SLC52A2, SLC75A1,
SMARCB1, SNRPA, SNRPB, SNX17, SORD, SRM, SSNA1, STOML2, STUB1, STX10, SUMO3, SYNGR2, TAF10, TALDO1, THOC6, TIMM13, TK1, TKFC, TMED9, TMEM147, TMEM161A, TMEM205, TNFRSF1A, TPD52L2, TPI1,
TPRA1, TRAP1, TRAPPC5, TSEN34, TSPAN4, TSPO, TUFM, TWF2, UBA52, UBE2I, UBE2J2, UBE2M, UBTD1, UQCRC1, UQCRFS1, VAC14, VKORC1, VPS72, WDR18, YDJC, YIF1B, ZBTB45, ZDHHC12, ZNF511, ZYX
